expanded mesangial matrix
Mus musculus (genes given as human orthologs), Harmonizome dataset MPO Gene-Phenotype Associations

Link: http://www.informatics.jax.org/searches/Phat.cgi?id=MP:0011353
Set type: phenotype
Association: gene-phenotype associations from phenotyping studies of knockout mice
Measurement: association by various assays depending on phenotype

Genes (35):
AGT APOE ASIP BCL2 BCL2L11 CD151 CD2AP CEBPB CFH CLU COL18A1 COL4A3 COL4A4 ESR1 FAS GNE HPRT1 INS ITGA1 KIRREL1 LCAT LEP LEPR MPV17 MYO1E
NOS3 NPHS1 NPHS2 PDGFB PIK3C2A SCTR SYK VEGFA WAS WT1
